Organism: Caenorhabditis elegans
Source: WormCat

Genes (27):
- F49D11.3 (Carbohydrate sulfotransferase)
- T09E11.3 (sulfotransferase family protein)
- Y48G1BL.7 (Carbohydrate sulfotransferase)
- F01D5.10 (Carbohydrate sulfotransferase)
- chst-1 (Carbohydrate sulfotransferase chst-1)
- C54F6.3 (Carbohydrate sulfotransferase)
- C31B8.9 (sulfotransferase family protein)
- F17B5.4 (sulfotransferase family protein)
- T15D6.1 (sulfotransferase family protein)
- B0273.115 (Chitotriosidase-1)
- K07H8.8 (sulfotransferase family protein)
- vep-2 (Putative sulfotransferase vep-2)
- F40C5.1 (Transposase)
- ZK1025.2 (sulfotransferase family protein)
- T24A6.16 (LisH domain-containing protein)
- T27C5.12 (sulfotransferase family protein)
- C18B2.2 (sulfotransferase family protein)
- F36D1.8 (Carbohydrate sulfotransferase)
- F49D11.6 (Carbohydrate sulfotransferase)
- F56H6.4 (Carbohydrate sulfotransferase)
- ZK1025.8 (sulfotransferase family protein)
- K06H6.5 (sulfotransferase family protein)
- F55B12.2 (Carbohydrate sulfotransferase)
- F25E5.2 (uncharacterized protein)
- F56H6.13 (Carbohydrate sulfotransferase)
- Y87G2A.16 (Carbohydrate sulfotransferase)
- F59D12.3 (Sulfotransferase domain-containing protein)

Category: Extracellular Material: chondroitin sulfotransferase
